# regulation of synaptic transmission, glutamatergic

Organism: Macaca mulatta
Source: Gene Ontology annotations
Aspect: biological process
Evidence codes: IBA biological aspect of ancestor; IEA electronic annotation

Any process that modulates the frequency, rate or extent of glutamatergic synaptic transmission, the process of communication from a neuron to another neuron across a synapse using the neurotransmitter glutamate.

Genes annotated directly: involved in, IEA (8):
- CDK5 (cyclin dependent kinase 5)
- CLN3 (CLN3 lysosomal/endosomal transmembrane protein, battenin)
- FXR1 (FMR1 autosomal homolog 1)
- LRRK2 (leucine rich repeat kinase 2)
- MAPK8IP2 (mitogen-activated protein kinase 8 interacting protein 2)
- PLPPR4 (phospholipid phosphatase related 4)
- RNF167 (ring finger protein 167)
- SYT1 (synaptotagmin 1)

Genes annotated directly: involved in, IBA (9):
GRM1, GRM2, GRM3, GRM4, GRM5, GRM6, GRM7, GRM8, OPHN1

Further genes annotated to more specific terms (17):
- CACNG4 (calcium voltage-gated channel auxiliary subunit gamma 4)
- CACNG2 (calcium voltage-gated channel auxiliary subunit gamma 2)
- CCL2 (C-C motif chemokine ligand 2)
- CACNG7 (calcium voltage-gated channel auxiliary subunit gamma 7)
- NPS (neuropeptide S)
- CACNG8 (calcium voltage-gated channel auxiliary subunit gamma 8)
- CACNG5 (calcium voltage-gated channel auxiliary subunit gamma 5)
- DRD3 (dopamine receptor D3)
- DRD4 (dopamine receptor D4)
- CCR2 (C-C motif chemokine receptor 2)
- MDGA2 (MAM domain containing glycosylphosphatidylinositol anchor 2)
- ATAD1 (ATPase family AAA domain containing 1)
- NLGN2 (neuroligin 2)
- DRD2 (dopamine receptor D2)
- RELN (reelin)
- CACNG3 (calcium voltage-gated channel auxiliary subunit gamma 3)
- SHANK3 (SH3 and multiple ankyrin repeat domains 3)

Identifier: GO:0051966
Parent terms: is a modulation of chemical synaptic transmission
Regulates: regulates synaptic transmission, glutamatergic
Child terms with annotated genes: negative regulation of synaptic transmission, glutamatergic (5); positive regulation of synaptic transmission, glutamatergic (12)
